histone H3K27me3 reader activity
Homo sapiens, Gene Ontology annotations

A histone reader that recognizes a histone H3 trimethylated at lysine 27.

Identifier: GO:0061628
Parent terms: is a histone H3 reader activity
Aspect: molecular function
Evidence codes: IBA biological aspect of ancestor; IDA direct assay; IEA electronic annotation; IPI physical interaction; ISS sequence or structural similarity

Genes annotated directly (12):
- CDYL (chromodomain Y like): enables, IBA
- CDYL2 (chromodomain Y like 2): enables, IEA
- TAF1 (TATA-box binding protein associated factor 1): contributes to, IPI with TAF7 PMID:24927529
- CHD5 (chromodomain helicase DNA binding protein 5): enables, IDA PMID:23948251; IEA
- LRWD1 (leucine rich repeats and WD repeat domain containing 1): enables, IDA PMID:21029866
- CDY1 (chromodomain Y-linked 1): enables, IDA PMID:18450745; IBA
- CBX4 (chromobox 4): enables, ISS; IEA
- TAF7 (TATA-box binding protein associated factor 7): contributes to, IPI with TAF1 PMID:24927529
- HDGFL2 (HDGF like 2): enables, IDA PMID:26721387; IBA
- H1-2 (H1.2 linker histone, cluster member): enables, IDA PMID:26581166
- CBX8 (chromobox 8): enables, IDA PMID:21029866
- CDY2A (chromodomain Y-linked 2A): enables, IBA
